Transcription factor: OTX1 (orthodenticle homeobox 1)
Species: Homo sapiens
Database: TransmiR v3, ChIP-seq

Level 1: binding at a predicted promoter (13):
- hsa-mir-10396b
- hsa-mir-10401
- hsa-mir-12136
- hsa-mir-3648-1
- hsa-mir-5087
- hsa-mir-5188
- hsa-mir-6724-1
- hsa-mir-6724-2
- hsa-mir-6724-3
- hsa-mir-6724-4
- hsa-mir-6846
- hsa-mir-6859-4
- hsa-mir-8089

Level 2: binding at a promoter supported by high-throughput data (2):
hsa-mir-612, hsa-mir-6866
